regulation of AV node cell action potential
Sus scrofa, Gene Ontology annotations

Any process that modulates the frequency, rate or extent of action potential creation, propagation or termination in an atrioventricular node myocyte. This typically occurs via modulation of the activity or expression of voltage-gated ion channels.

Identifier: GO:0098904
Synonyms: regulation of atrioventricular node cardiac muscle cell action potential; regulation of AV node cardiac muscle cell action potential
Parent terms: is a regulation of cell communication; is a regulation of cardiac muscle cell action potential
Regulates: regulates AV node cell action potential
Aspect: biological process
Evidence codes: IEA electronic annotation

Genes annotated directly (2):
- RYR2 (ryanodine receptor 2): involved in, IEA
- GJA5 (gap junction protein alpha 5): involved in, IEA
